PMC10066577-mmc4.xlsx-TableS3 GeneSets-IL-10 noDup Down-Regulated
Homo sapiens, Enrichr library Rummagene signatures

Study: PMC10066577
Set type: gene sets mined from supplementary tables of open-access papers
Resource: https://rummagene.com/

Labelled down (714):
NCF1C YPEL4 TNFAIP3 HINT2 CPE OCLN HVCN1 GALM FOCAD WFDC9 FBXO32 MGST2 LRRC8D BLTP1 SNX29 LGALS3BP NUMA1 ACACB LFNG SRRM2 APOL3 GM2A OR1A2 IFNA14 CYP27A1
CLEC5A SETD6 PNO1 LRRCC1 SRPRB METTL9 CD101 SPECC1 FCN2 JAG1 DHX57 ANKS1B TGM5 APOL4 TSPAN32 IFNA1 SOWAHC MXI1 RFPL2 CDH8 PDSS2 IGSF10 TBCE RAB3C ANGPT1
KCNJ2 TOGARAM2 NUDT6 JAML CLEC10A COL13A1 TMEM108 LGALS2 UTRN ARHGAP22 UBXN11 ZNF462 PPAT PNKD SRD5A1 RCSD1 CLEC4E SGPP2 MTMR11 CCL4L2 AHRR EHMT2 THADA AGPAT5 COL1A1
RASAL1 HCST RUNDC3B NLE1 IRF2BP2 PNPLA7 LMTK2 MBLAC2 ABTB3 NPNT IFIH1 PLD3 GSTP1 NUFIP1 MEIOC IDO2 OLFM1 IKZF1 ADHFE1 FAHD2B AGRN SLC40A1 BIVM MYCL FXN
CCL24 HIBADH KCTD20 AOX1 RTP4 SLC18A1 TBC1D8 ARHGAP10 PNPO TRERF1 ZNF385A SLC25A38 IFNA6 TIPE1 IL18 WWC2 RPP40 SLC27A3 SERPINE1 ADGRL1 OLR1 PRMT7 RBM43 TMEM205 GRIP1
COL3A1 MYBL1 ATP23 ADAM12 CYP7B1 MTHFD1 RSAD2 MCOLN3 PLEKHG3 SMYD3 SCARF2 DNPEP PTCD2 ABCC3 DGKE PADI2 MDN1 TMEM97 METTL21A UROS CD2 NCF1B MARCHF1 MIPEP UBR2
CLDN23 KICS2 C5 MCEE REEP6 CHI3L1 ZNF366 ABHD10 CHST7 MX1 SYT9 CHURC1-FNTB ABCA6 TMEM53 C1QTNF3 DNAAF4 NFE2L3 DHX58 MT2A MCCC2 SLAMF7 GBP1 MPO TMEM151B DPEP2
CTSO IL1A SIGLEC15 PC MAGEC2 IFNA2 FGD4 SCFD2 KIZ RPGRIP1 CFP MCRIP2 ANKRD16 CXCL11 MICALL2 IFNA8 RAB7B PPARGC1B ADGRE2 TFEC TMEM138 MIPOL1 SYNGR1 IFI44L CRIM1
TPTE TKT MMP9 SHOX2 RFPL4AL1 SEC16B ARMC9 TMEM52B LIMK1 DPCD TAGAP APOL1 EFNA3 IL15 ADGRE5 NR2F2 APEX1 CHRM3 PPM1K ZHX3 QPRT DENND1B BACE1 EPHB2 SLC25A26
CRISPLD2 MYB FMNL3 OTULINL ITGAX MYLK NDRG2 FAHD2A IDUA APLF DACH1 CSNK1D PDE3B SKP2 PPM1L EIF2AK2 MTAP CLEC1A FN1 ISG15 TP53INP1 SQSTM1 QPCT MARVELD1 HORMAD1
IL3RA GRIA1 CD1D SSX2IP MAP2K6 FOSL1 NR2C1 EIF2D LEKR1 EFNA5 CLEC2D OAS2 OSBPL1A CLEC12B ACVR2A CYP4F11 SERGEF CCDC57 ANKFN1 CAMK4 PTPN22 ABCA9 EFHC1 KMO NT5DC1
HLTF CLEC4C C2CD2 ALDH1A1 KCNAB2 RRS1 IL2RG ALG3 IFITM10 B4GAT1 ACO1 LY6E TCTN1 CST6 TIAM1 MN1 H3C14 POLG2 ALCAM OLIG2 ALOX15B NIPAL3 CYP4F2 HSD3B1 TFDP2
GBP3 CEP85 RFPL4A FNTB FXYD6 FGF7 ACSS1 ADK GNA12 NCF1 EHF HEXD TFB1M MYCLP1 CCL4 CYP4F12 UBASH3B TYSND1 PTGFRN TINCR CCL1 OIP5 SLC30A6 SIRT4 FAM117B
WARS1 PCYOX1L MNAT1 SLC4A5 PDGFRL DDR2 NLRP1 TRIM10 CLEC11A TMEM91 CCDC88C CATSPERE LYPLAL1 OLIG1 FAM162A CTNND2 IFT172 ARSG CD300LB CD109 APOC1 TIPARP POLB GNA14 LBX1
MTR DBP IFIT2 SLC44A1 SLC37A2 SLC1A5 ZNF385B IFIT1 GSAP MPPE1 DCN GRAMD2B RHBDD1 ECE2 H3C15 CYSLTR1 KANK1 LSP1 TNFRSF4 IL27RA TRPC5 ARNT LRRC28 GFI1B SLC7A11
TRAPPC6A COQ4 NFIB HIVEP1 GALNT5 PIK3C3 DGKH CMPK2 MT1X YME1L1 NHSL2 SAP30 GPHRA DCLK1 NREP AVPI1 PDGFC PDE4DIP RAB3B FANCF ORC2 PAIP2B TBC1D4 TERB1 HELZ2
SKAP2 SCAP MGST1 H3C13 ZNF880 POGLUT1 CSTA CHD2 KCNAB1 PCYOX1 ILDR1 NCF2 LRRC27 DDX10 CDA IFNA13 DNER TEF ENDOU FAXDC2 DUSP19 GALNT3 CNBD2 DGLUCY TIFAB
ZFAND1 TNFRSF21 IFNA7 IGSF6 WNT5B ART4 HMGN3 RFPL3 LENEP CYP2U1 FARP1 GPR82 SGK2 RNASE6 TTYH2 TREM2 NRCAM TRIM16 SOCS3 NOTCH3 SPINT1 ITPR1 SYTL5 AGTRAP SYT14
JUP GPAT3 FRMD3 TSEN2 KITLG CHCHD10 FKBP7 GSN SLC25A40 IFNA10 RUNX2 ZNF618 RSPH3 MIMS2 RCN1 SLC2A9 FCN1 SNX29P2 M1AP RWDD2B IKZF2 ETFBKMT CSRNP3 CXCL10 NDC1
MAN2A2 EPB41 DDX60 NOB1 EXOSC5 SRSF7 MPZL2 TAS1R1 SOX4 SLC16A6 SH3PXD2A CD4 CDIP1 ADGRG6 NQO1 PEMT NTRK3 TTC8 CFAP299 VWF FBP1 CHEK1 CPED1 PLA2G4C CRTAP
RSL1D1 PSMB9 CYB5A MGAT4D PEBP1 SLC16A1 JADE2 AKAP1 MLKL CNR2 RIMS4 DYNC2I1 C3 UPK3A ANPEP DEPDC7 ADGRD1 NCOA7 MYBPC3 FSCN1 LZTFL1 SLC2A6 XYLT2 TRIT1 HAL
IKBKE TPTE2 LPL SPARC TNFSF14 TBC1D1 LRRN3 IFNA17 ASB13 PDE6H CORIN GHDC SLCO4C1 OAS1 PALLD MPZL3 FBXL16 SLITRK4 COL5A2 COL23A1 IL11RA CD244 MPHOSPH9 MARCKSL1 CATSPERT
PRR3 SELENOM GOLPH3L EPHX1 GEMIN6 MLXIPL TMEM200B LRRK2 ZFP36L2 RFPL1 IFNA4 DUT SRSF1 ACP5 OGFOD3 MPND IDO1 TRPV6 STAT1 PRICKLE1 MDM2 NUDCD2 IFNA21 VWA8 PDE11A
IFIT1B SYNPO2 NES GPR68 COL4A2 ADRB1 CBX2 FAAH WWOX EBF1 TNNI2 EXOC3 NR4A3 IFNA5 FXYD6P3 LYST TAPBPL MRTFB NIT2 XAF1 FABP3 AUH SH3BP5 HACD4 OAF
ZNF277 ITIH4 TAF4B ANLN PCED1A L3HYPDH TMEM229B NME8 ISG20 IVD RAI14 STXBP6 SRSF8 MGLL OSGEPL1 NCKAP5 HDDC3 G6PD APOL2 HSD3B2 FARP2 IFI44 USP18 WNT2B GLP1R
MITF PHYH AKAP9 TIGD2 GPHRB ALDH3A2 OASL ELOVL6 GFRA3 ALG8 ERP29 SLC2A12 NTNG2 SEC31B ZC3H12C PIGL SEMA4D NUDT12 TNFAIP6 ECI2 SLC6A2 RNASE1 TTC7A SAMD9L HERC6
CYB561A3 DCUN1D4 ASCL3 IFIT3 IGSF8 ATP6V0D2 DTWD2 LTV1 TEX2 USP41P MFSD2A SPATA7 EPHA5 MPP7 LAMP3 MSC CASZ1 AQP4 CAPN3 GBP2 NPAT TMPRSS13 SLC6A12 LHPP BTNL9
MX2 IGFBP7 TENT5A ZBED3 OR1A1 PARP10 FAM120C PNPT1 CCL4L1 TSPAN4 SEMA3C PID1 DEPTOR GDPGP1 CCDC125 HK2 PSTPIP2 NR1D2 FAM120A IFNA16 PPFIA3 SORL1 TRIM16L PDGFB ELOVL7
SULF2 LYRM4 PARD3 SLC27A5 ZNRF3 CD9 DDO CLEC12A RNF186 DUSP10 ECHDC1 DPYSL4 NEXN IRAK3
